Organism: Homo sapiens
Source: Human Protein Atlas

Genes (44):
- C1QA
- C1QB
- C1QBP
- C1QC
- C1QL1
- C1QL2
- C1QL3
- C1QL4
- C1QTNF1 (C1q and TNF related 1)
- C1QTNF12 (C1q and TNF related 12)
- C1QTNF2 (C1q and TNF related 2)
- C1QTNF3 (C1q and TNF related 3)
- C1QTNF5 (C1q and TNF related 5)
- C1QTNF6 (C1q and TNF related 6)
- C1QTNF7 (C1q and TNF related 7)
- C1QTNF8 (C1q and TNF related 8)
- C1QTNF9 (C1q and TNF related 9)
- C1QTNF9B (C1q and TNF related 9B)
- C1RL
- C1S
- C2
- C3
- C4A
- C4B
- C4BPA
- C4BPB
- C5
- C6
- C7
- C8A
- C8B
- C8G
- C9
- CD55 (CD55 molecule (Cromer blood group))
- CFHR1
- CFHR2
- CFHR3
- CFHR4
- CFHR5
- CFI
- CLU (clusterin)
- MASP2 (MBL associated serine protease 2)
- MBL2 (mannose binding lectin 2)
- SUSD4 (sushi domain containing 4)

Gene class: Complement pathway
